Immunogenic cell death drivers, FerrDb: gene and evidence
Organism: Homo sapiens

STING: Suppressing mPTP opening (cyclosporine treatment), depleting mitochondrial DNA (mtDNA; ethidium bromide treatment), or STING downregulation (H151 or si-STING treatment) reversed cGAS/STING pathway activation and the increased immunogenic cell death induced by oxaliplatin in MKN-45 and AGS cells [STING promotes Immunogenic-cell-death; deduced; PMID 40260556] Potent STING activation stimulates immunogenic cell death to enhance antitumor immunity in neuroblastoma [STING promotes Immunogenic-cell-death; validated; PMID 32169869]
APOL6: The upregulation of APOL6 could improve immunotherapy by triggering immunogenic cell death, thus offering a new target to optimize cancer immunotherapy [APOL6 promotes Immunogenic-cell-death; validated; PMID 36979348]
NQO1: NQO1-activated multifunctional theranostic probe for imaging-guided mitochondria-targeted photodynamic therapy and boosting immunogenic cell death [NQO1 promotes Immunogenic-cell-death; deduced; PMID 38382303]
HMGB1: Induction of immunogenic cell death effect of licoricidin in cervical cancer cells by enhancing endoplasmic reticulum stress-mediated high mobility group box 1 expression [HMGB1 promotes Immunogenic-cell-death; deduced; PMID 37013980]
TLR2: Cells with low TLR2 expression exhibited resistance to UNE-C1-induced ICD, while cells with high TLR2 expression were sensitive to UNE-C1-induced ICD [TLR2 promotes Immunogenic-cell-death; deduced; PMID 39669578]
TP53: Oncolytic virus-mediated p53 overexpression promotes immunogenic cell death and efficacy of PD-1 blockade in pancreatic cancer [TP53 promotes Immunogenic-cell-death; deduced; PMID 36212775]
cEMSY: The circRNA cEMSY Induces Immunogenic Cell Death and Boosts Immunotherapy Efficacy in Lung Adenocarcinoma [cEMSY promotes Immunogenic-cell-death; validated; PMID 39531509]
RIPK1: RIPK1‐mediated immunogenic cell death promotes anti‐tumour immunity against soft‐tissue sarcoma [RIPK1 promotes Immunogenic-cell-death; deduced; PMID 32419365] Although LD4172 plays a role in inducing ICD in B16F10 tumors, the degradation of RIPK1 alone is insufficient, as RIPK1 primarily acts as a brake on immunogenic pathways21 [RIPK1 promotes Immunogenic-cell-death; validated; PMID 39681571]
KPNA2: Induction of immunogenic cell death by radiation-upregulated karyopherin alpha 2 in vitro [KPNA2 promotes Immunogenic-cell-death; validated; PMID 27107455]
KARS1: Lysyl tRNA synthetase is required for the translocation of calreticulin to the cell surface in immunogenic death [KARS1 promotes Immunogenic-cell-death; deduced; PMID 20699648]
miR-130-3p: In summary, our results demonstrated that miR-130-3p inhibits HCC cell proliferation and migration by targeting EPHB4 and promotes drug-induced immunogenic cell death [miR-130-3p promotes Immunogenic-cell-death; validated; PMID 34336153]
ACADS: Our work also illustrates that ACADS facilitates the antitumour response by activating the CALR-mediated ICD [ACADS promotes Immunogenic-cell-death; validated; PMID 39800718]
PRKAA2: AMPK activation induces immunogenic cell death in AML [PRKAA2 promotes Immunogenic-cell-death; validated; PMID 37903311]
ZC3H11A: Targeting ZC3H11A elicits immunogenic cancer cell death through augmentation of antigen presentation and interferon response [ZC3H11A promotes Immunogenic-cell-death; deduced; PMID 39582529]
THBS1: TSP-1 induces ICD in MC-3 cells, accompanied by CRT exposure, potentially mediated through the activation of the PERK/eIF2α signaling pathway [THBS1 promotes Immunogenic-cell-death; validated; PMID 40253314]
RIPK3: Our data provide strong evidence indicating that a necroptotic cell death pathway involving RIP3 and MLKL can contribute to the induction of chemotherapy-relevant ICD [RIPK3 promotes Immunogenic-cell-death; validated; PMID 27471616]
MLKL: Our data provide strong evidence indicating that a necroptotic cell death pathway involving RIP3 and MLKL can contribute to the induction of chemotherapy-relevant ICD [MLKL promotes Immunogenic-cell-death; validated; PMID 27471616]
STAT3: Moreover, NDV/FMW-induced ICD markers in melanoma cells were also suppressed by either treatment with a STAT3 inhibitor or shRNA-mediated depletion of STAT3 [STAT3 promotes Immunogenic-cell-death; deduced; PMID 31192135]
SEMA7A: Here, we also evaluated the correlation of SEMA7A glycosylation with immunogenic cell death (ICD), which can be induced by doxorubicin (DOX).These results suggested that deglycosylation of SEMA7A markedly enhanced DOX’s activity in ICD induction [SEMA7A promotes Immunogenic-cell-death; validated; PMID 38548747]
CDKN2A: In our previous studies, we have shown that adenovirus-mediated gene therapy with IFNβ was especially effective in combination with p19Arf gene transfer, resulting in immunogenic cell death [CDKN2A promotes Immunogenic-cell-death; deduced; PMID 32077463]
CD47: Recently, we have shown that treatment of T-ALL cells with the CD47-agonist peptide, PKHB1, induced immunogenic cell death (ICD) [CD47 promotes Immunogenic-cell-death; validated; PMID 31275386]
SLC22A16: The enhanced cell death was triggered by plasma-derived oxidants induced upregulation of the xenobiotic transporter SLC22A16 that led to increasing drug uptake and enhanced immunogenic cell death [SLC22A16 promotes Immunogenic-cell-death; validated; PMID 30518936]
TNFRSF10B: p73-mediated induction of DR5 by CDK4/6 inhibitors promoted immunogenic cell death (ICD) of cancer cells [TNFRSF10B promotes Immunogenic-cell-death; deduced; PMID 35149588]
TFAM: Importantly, the release of TFAM, a mitochondrial DAMP, by apoptotic cells may contribute to spautin-1-induced ICD via its action on the receptor AGER [TFAM promotes Immunogenic-cell-death; deduced; PMID 29872558]
